# Vilazodone

Organism: Homo sapiens
Source: Enrichr library IDG Drug Targets 2022
Set type: protein targets of a drug or compound
Resource: https://drugcentral.org/

Genes (22):
- DRD3 (dopamine receptor D3)
- ADRA2A (adrenoceptor alpha 2A)
- HTR3B (5-hydroxytryptamine receptor 3B)
- ADRA1A (adrenoceptor alpha 1A)
- HTR7 (5-hydroxytryptamine receptor 7)
- HTR6 (5-hydroxytryptamine receptor 6)
- HTR3A (5-hydroxytryptamine receptor 3A)
- HTR2A (5-hydroxytryptamine receptor 2A)
- HRH1 (histamine receptor H1)
- ADRA2C (adrenoceptor alpha 2C)
- SLC6A4 (solute carrier family 6 member 4)
- DRD4 (dopamine receptor D4)
- HTR2C (5-hydroxytryptamine receptor 2C)
- ADRA1D (adrenoceptor alpha 1D)
- HTR1D (5-hydroxytryptamine receptor 1D)
- HTR1A (5-hydroxytryptamine receptor 1A)
- ADRA2B (adrenoceptor alpha 2B)
- ACHE (acetylcholinesterase (Yt blood group))
- ADRA1B (adrenoceptor alpha 1B)
- HTR1B (5-hydroxytryptamine receptor 1B)
- DRD2 (dopamine receptor D2)
- HTR4 (5-hydroxytryptamine receptor 4)
